# Decreased white blood cell count

Organism: Homo sapiens
Source: Enrichr library PheWeb 2019
Set type: genes mapped to variants associated with a trait
Resource: http://pheweb.sph.umich.edu/

Genes (28):
- AC093802.1
- AKAP17A (A-kinase anchoring protein 17A)
- CDH13 (cadherin 13)
- CNTNAP2 (contactin associated protein 2)
- CPZ (carboxypeptidase Z)
- DRC8 (dynein regulatory complex subunit 8)
- EMB (embigin)
- FARP1 (FERM, ARH/RhoGEF and pleckstrin domain protein 1)
- FSTL5 (follistatin like 5)
- GAD2 (glutamate decarboxylase 2)
- GRIP1 (glutamate receptor interacting protein 1)
- HCN1 (hyperpolarization activated cyclic nucleotide gated potassium channel 1)
- IGSF1 (immunoglobulin superfamily member 1)
- IRX2 (iroquois homeobox 2)
- KLB (klotho beta)
- LGALS8 (galectin 8)
- LST3
- NDUFA10 (NADH:ubiquinone oxidoreductase subunit A10)
- NES (nestin)
- PARP8 (poly(ADP-ribose) polymerase family member 8)
- PUM3 (pumilio RNA binding family member 3)
- RPL11 (ribosomal protein L11)
- SEZ6L (seizure related 6 homolog like)
- SLCO1B3 (solute carrier organic anion transporter family member 1B3)
- SLCO1B7 (solute carrier organic anion transporter family member 1B7 (putative))
- SNX19 (sorting nexin 19)
- SPACA1 (sperm acrosome associated 1)
- ZNF782 (zinc finger protein 782)
